Organism: Homo sapiens
Source: Enrichr library UK Biobank GWAS v1
Set type: genes mapped to variants associated with a trait
Resource: https://www.ukbiobank.ac.uk/tag/gwas/

Genes (85):
SPATA13 PSORS1C1 GPR174 NKD1 SCAND3 FLT3 SPATA45 MAGI3 PLIN3 VARS1 IL2RA TPO POU5F1B H1-5 H2BC11 RAD51B SLC1A2 BACH2 PTEN STK25 RASGRP1 FEN1 CARMIL1 H4C8 HORMAD2
NEURL4 ARID5B TMEM116 FAP CX3CR1 ITGB3 HLA-DQA1 MAS1L FAM76B UBASH3A CEP43 C1QTNF6 COL15A1 MXRA8 POGLUT1 RPP21 CD274 SUOX COL11A2 PEBP4 SH2B3 TNFRSF14 IQCN LPP TG
VAV3 IP6K3 MYL2 NFKB1 TRIB2 FAM167A XPA CAPZB JUND TBX21 RPH3A TLR3 PNPT1 SASH1 CTLA4 EDARADD CD69 SPEF2 NR3C2 TNFRSF18 MACIR PPARG C12orf42 PTPN11 ILRUN
TRAFD1 FOXE1 STAT4 PTPN22 PTCD2 FADS2 CBLB TNFSF11 IFNE TIMMDC1

Gene set: Medication levothyroxine sodium 20003 1141191044
